Organism: Homo sapiens
Source: Harmonizome dataset DisGeNET Gene-Disease Associations
Set type: disease
Association: gene-disease associations curated from genetic association studies
Measurement: genetic association by data aggregation from genome-wide association and other genetic association studies

Genes (11):
- AMH (anti-Mullerian hormone)
- CYBB (cytochrome b-245 beta chain)
- SHOX (SHOX homeobox)
- CD38 (CD38 molecule)
- ATM (ATM serine/threonine kinase)
- FIGLA (folliculogenesis specific bHLH transcription factor)
- STS (steroid sulfatase)
- MECP2 (methyl-CpG binding protein 2)
- GNRHR (gonadotropin releasing hormone receptor)
- SRY (sex determining region Y)
- GDF9 (growth differentiation factor 9)

Gene list: Trisomy X Syndrome
Link: https://www.disgenet.org/browser/0/1/0/C0221033
